autosomal dominant intellectual developmental disorder 56
Mus musculus, Alliance of Genome Resources disease annotations

An autosomal dominant intellectual developmental disorder that is characterized by global developmental delay, intellectual disability and in most cases hypotonia, delayed walking, poor fine motor skills, and poor or absent speech that has material basis in heterozygous mutation in the CLTC gene on chromosome 17q23.

Identifier: DOID:0080226
Synonyms: autosomal dominant mental retardation 56; CLTC-RELATED CONDITION; INTELLECTUAL DISABILITY, AUTOSOMAL DOMINANT 56; MRD56
Parent terms: is a autosomal dominant intellectual developmental disorder
Evidence codes: IEA electronic annotation

Associated genes (1):
- Cltc (clathrin heavy chain): implicated via orthology, IEA based on CLTC (Hsa)
